microRNA set: NUTM1
Species: Homo sapiens
Database: miEAA, miRTarBase mature

microRNAs (2):
hsa-miR-335-5p, hsa-miR-423-5p
